SOX2-21211035-LN229_GBM-HUMAN
Homo sapiens, Harmonizome dataset ChEA Transcription Factor Binding Site Profiles

Study: PMID:21211035
Set type: transcription factor binding site profile
Association: gene-transcription factor binding site profile associations from low-throughput or high-throughput transcription factor functional studies
Measurement: association by data aggregation

Genes (3250):
FAM117A CXXC4 FGF19 KRABD3 SENP1 FLJ44385 TCIM IVD GGNBP2 TANGO2 PHF3 TEX15 PLEKHA5 PREX2 NEUROD4 SLC37A3 SPOCK1 VAX2 SLC23A2 CPXCR1 LIN52 COXFA4 XRCC4 TENM1 NOCT
PHACTR3 TFAP4 LONP2 KATNAL1 LBR ZP2 PDZRN4 POLE4 MVB12B LEP HHAT ATP10A NKX6-1 LELP1 BDKRB2 SSH2 DYRK2 STAT5A ABTB2 CACNG3 ZNF354A DAGLB NR2C2 PLXDC2 CDH6
LPIN1 UNC5B AP2A1 CCDC102B DDIT4L OSBP2 POGK EBF3 GPR85 SELENBP1 HSD17B3 ADIG WDR70 SLC44A3 SERP2 SECTM1 EARS2 CHODL STAG1 FGF9 NR3C1 PFKP FBXO34 SEC61G DOCK10
CENPC GSTK1 IRX2-DT PPCDC RNF44 MED12L SUPV3L1 SPTBN1 FAM13A ODF1 SLC44A2 MEGF11 UBE3A ADGRB3 ANO2 WDR49 C1orf87 ATRX MFNG IGSF21 MAPKAP1 JAKMIP1 FPGS CDH5 NGEF
KDM4C CDH12 AGK SCRG1 TNNI1 ZBTB20 HILPDA LRP2 STARD6 SLC26A3 MIR99AHG APBB1IP CEP72 SMAD6 C8orf74 GCFC2 ABCC4 URI1 CHD2 FANCC SNAP25 ALG10B AK7 FGF12 BCOR
FLNB PPP4R4 ELAVL4 NPFFR2 INMT MAP2K1 CEACAM4 RERE KRT77 CPXM2 CSRP1 PNO1 KCNE3 TIMM29 SLC7A1 BAGE3 ARID1B BCL2 ZP4 CDRT4 PBX3 GJB5 CTNNA3 NKAIN3 CLMN
GLI2 FGF13 DMRTA1 CPEB2 CADM2 CYSTM1 AP5S1 ATP9B DCD PHLPP1 BANF2 TBC1D14 CYYR1 CORIN MAGI1 SLC6A1 C9orf153 BRCC3 IQCH RSRC1 CACNA2D3 PGLYRP4 TK1 MAN2A2 KSR1
HSBP1 CDYL2 PROX1 OCIAD1 BRD1 CDH11 RNF24 JMY ZBTB10 GABRG1 MMUT RRAGC ITSN2 RORA KCTD8 AOX1 ACTL7B KCNB2 CDH13 PTPRG BTK NPLOC4 BAZ2B FLJ32955 MAGEA3
ARHGEF10L SYK GRIA2 FKBP1A FAM120A PRIMA1 EEFSEC ITM2C SNAPC1 ELAPOR1 SNX10 IPPK CA6 RAB11FIP1 ELL2 RAB3IP IL1RAP OVOL2 PHACTR1 FAS TRPV3 CA4 USP47 GBE1 LOC401296
MED26 PRMT6 RPL7 DUSP9 FMR1NB FAM3B CIAO2B ZDHHC4 MBOAT2 PCMTD1 TSPAN32 GYS2 MVK SFMBT2 TP63 ASB9 CHST15 CHD1 CEBPD ASPRV1 PCF11 ASAP3 PRKAG2 TMEM108 RRBP1
COL25A1 PLCB4 NDUFAF2 MORC2 ETS2 ADD1 CALD1 GUCY1B1 MAGEC2 UBAP1 COL14A1 SLC35F3 STMN3 C1orf174 RTCB TSN RPS6KA5 GPATCH2L ANKFN1 IFRD1 FLJ41170 KCNJ2 KCNMB4 WDR27 PIM1
ARL4A CAPN10 CRTC3 MSR1 STIM1 VPS37A TNFAIP3 PCSK2 NCAPD2 TENT5A NEK6 EPHB1 CASK YEATS4 RASA2 TCF7L1 NAV2 GOT2 C7orf25 IL1RAPL2 EDIL3 INSIG2 CCDC126 TBC1D4 AICDA
MLLT3 CTAGE1 MMD2 KANSL1 MDM2 TRADD HGF SLC4A7 CD5 CPT1C OTOS LOXL2 HSF2BP XPNPEP1 GPR149 ALAS1 TTC21B TMEM38B KCNS3 KCND3 AAMDC BOD1 SUCNR1 IRS4 NTRK3
ADORA3 FOXA2 EPX CNTLN ZFPM1 DLGAP2 BPNT2 BOC SALL3 TRIM2 PRDM16 TMEM121 FAM53B CDK18 CWC15 MED17 SNX13 MEF2D MB21D2 FAM9B HTRA1 ENPP6 CELF4 SUB1 LDAH
GPRC5C CSF3R FAF1 VCX2 MEX3C KRTAP20-2 TIMP2 SH3TC2 KIAA0825 SLC17A9 GNA12 ABI3BP GLT8D2 AIRE HS3ST3A1 TJP1 TM4SF4 LHX1 ZCCHC14 PCDH15 TBX15 GALNT5 MUC2 SLC35A5 ATL1
ZNF407 LHFPL3 ZNF24 OXR1 B3GNT2 HOXA1 MPHOSPH9 ARHGEF26 LMCD1 TNR ADK COPS7A WDR31 MAP1B CDC73 LBH BCR BCL11A TMTC1 TTYH3 TLE1 NFU1 XPR1 CIMIP1 AMY1B
EBF1 HSD3B2 STAG2 DCT DISC1 OFCC1 CERS6 MPHOSPH6 MAP2K3 TENT5C TTPAL PAGE4 RNF32 NR6A1 DIP2C CXCR4 EPM2A ILDR2 MYF5 ACTR1A GSS PRCC TPSB2 SOX5 FOXK2
TMTC2 MICALL2 ARFGEF2 TBL1X AFF4 SAFB2 UBE2E2 YAF2 ERCC4 PCSK5 UGT2A3 CMIP SMAD1 GALT ZXDC APOL3 COLEC10 EBPL LMOD3 FAM135A SCN4A ZNF341 USP8 PLXNB1 PCNX2
SLC16A1 ELMO1 STK32C CCDC57 HAS2 RFX6 HNRNPAB NXPH2 LCORL METTL6 HMGCR TMC8 GAN FIGN RAPSN PHTF2 TMOD1 LINC02914 LINC02912 CAMTA1 MMS22L TP53BP2 PCSK9 GIGYF2 DEPDC5
SEC14L1 PGRMC1 PITPNM2 CTNNA2 MTPN CCDC69 RIN3 GOLGA2 FBXO36 C19orf12 SPRY2 PRR5 PLCL1 SLC9C1 EFNA5 SLC7A5 GLI3 HINT1 ARAP1 VRK1 HDX DOCK5 DAB1 TAF1B CCDC33
CIP2A REG3G SURF1 SLC25A47 ADGRV1 GGT5 MAPK8IP1 SDAD1 PTGER4 TMEM217 BMP7 DOCK9 ABCC12 WDR36 CPNE4 FBXW7 PLS3 EXT1 FRMD5 TNFRSF11B EPHA4 HMHB1 SLC16A12 APIP TMX3
AGRN SALL1 SQOR ARL6IP6 ZIC3 MAP3K2 SH3GL2 MAMDC2 TBCE HUWE1 EMSY TRAF3IP2 DAG1 SMARCD3 SLC12A5 ADAT1 PNPLA3 PAX3 UNC5A CTSZ PDGFB OR7A17 KIZ ANKDD1A WIF1
PDE7A NEDD1 ADGRL2 THBS3 NMNAT3 CRIM1 COG2 SLC30A9 LARP4 CD36 PARVA TM9SF4 PTPRB MAF SAXO6 ASB17 UBE2U PPDPFL NRXN3 ERVMER61-1 FZD2 CBLB MYO19 PLCB1 ELP3
LINC01587 MORC3 FBP1 LAMC3 ADAM2 HSF1 CYP8B1 CLDN19 LY86 ARHGAP5 CDO1 CACNA1I ZDHHC19 ERGIC1 HMGN2P46 HARBI1 CCT8L2 DHX15 ARHGAP6 ARF6 SNCB KIF5A NKD2 ADAMTS16 GABARAPL2
TRIM62 KCNH7 XPO1 EPHA7 OR5T3 DAAM1 UBXN2A DLC1 PAX5 ACER3 MCCC1 FBXL9P ABCB5 PIP4K2A LMO4 PDHA1 CDH19 INPP4B KCTD2 GSTA3 RUNX1 THAP6 HEBP1 ZNF648 ETV6
MGRN1 FGF14 ZNF804A GLCCI1 MAPK1 EML5 IGSF11 LIN9 ERGIC2 MAP3K21 ZNF473 SORCS2 LYPLAL1 GALR1 SPOCD1 RCAN2 PTPRN2 NLGN4X FLI1 ADAMTS5 JAZF1 PTPRO FAR2 IPMK SNX25
PYGM SKAP2 NELL1 EYA2 CSMD3 GATA5 KLHL3 LRRIQ3 TLE5 SCRN1 FBXO42 LOC388882 LRRC3 HIVEP1 SLC5A11 ETV1 DCP1A NT5C1B CREB5 COBL CA10 LCTL ELP4 TSHZ3 USP12
PGCKA1 SLC7A2 AMPD3 ZDHHC2 ADGRL3 MTFMT ARHGDIA SETD2 DACT3 LINC00299 PCNT BTBD3 SIRPA TRPS1 KLF14 BCHE CHD4 CYB5A RABGAP1L MECOM FMNL3 SRRM2 SCARB2 CNTN2 RPH3A
ARL6 DPP6 CCDC54 CDC50A NME7 RASGRP3 STARD8 TAMM41 SEPTIN2 HSPA9 MEP1B SNTG2 GNAO1 GPC5 BSND ZNF326 LONRF2 SULT1C2 RORB IGFBP7 SLC14A2 NEU4 RAB2A ACYP1 SEMA7A
TBX3 LRP8 MGAM GAB1 CACNA1A TFRC FHOD3 RIN2 FTMT SLC22A23 GUCA2B DAPK1 ABCC6 ASH1L RHCG FLT1 LTF NOL4 MCHR2 SSTR5 ALLC LHFPL7 HSDL1 SHTN1 ETV5
RAC2 ZFAND3 TBC1D20 CD28 MYLK2 BRD8 FRG1 IL12A ZC3H12B DOP1B MAP3K20 CCDC134 SALL4 AGO2 ARMCX2 TRPC4 OPA1 AMPH ANKS1A ARHGAP10 TNRC6B USP7 SH3GL3 ZNF385D SMIM3
NAPEPLD ZMIZ1 DUSP26 ZFYVE26 NPTX2 PLSCR1 DKC1 NHS FLJ40288 RNF144B NEDD4 NXPH1 BEND7 NFATC2 KRT6B HDDC2 KMT2C HDAC4 ONECUT1 IQSEC1 ERGIC3 SH2D3C KIRREL3 HRH1 RPL39
LMAN1 KHDRBS2 ZNF254 TXLNG LEPROTL1 OSGIN1 COL2A1 PITX2 ADAMTS15 PRG2 VPS53 NPY4R ENPP1 NRGN HERPUD2 PLLP SPATA6L PALLD KLHL26 EGLN3 GSG1L CD82 CAPZB TXNDC12 OR2B2
CNOT6L SACM1L GPR137B ZNF608 CCKAR SLC4A3 CYB5R3 KLK5 NPC1L1 PARK7 ADRA1B MYF6 GAL3ST2 ZNF622 TOP3A NR2F2 VIPR2 SERPINB13 VPS8 COL22A1 ZNF462 BABAM2 POLE CCNG1 CAPN13
PLSCR2 EPB41L2 TRPV2 VPS13B TAOK3 CADM4 FGF3 IPO9 IL15 PCDH7 SHC1 CRHR2 TPMT AOPEP OLFM1 TRHDE AXIN2 BORCS5 FSTL3 CRB2 TSSK1B MYEOV PTH2R DIRC1 NUP58
PLXNB3 BARHL1 ATG7 CD46 NAT1 PRKG1 UBE3D FZD8 CACNG4 CETN3 ZBTB1 KCNH2 CARMIL3 NOD1 TSPYL5 ZNF41 COP1 ZDHHC14 ST3GAL4 PEG3 DENND10P1 N4BP2L2 FOXO3 HHIPL2 EIF3M
CREBBP TRARG1 BCORL1 TTK XIRP2 LRP1B MAP2K7 CACNA1C SPTBN2 NARS2 RAX COPZ1 GAB4 KCNK1 LAMB3 BRINP1 MAN1A2 AKR7A2 GM2A AVPR1A FOLH1 RGS3 SRRM4 CPLX2 FLNC
PLXNA2 ITPR3 VPS13D AGL MSN DACH2 CDH22 TMCC3 SIGLEC7 TTC8 TMEM18 PASD1 CHST5 MYO18B ADAMTS6 LRRC4C TTLL1 ARRDC3 CRYAA RAD50 CNNM2 ADAMTS17 IFT56 DOCK7 ARK2N
RANBP17 LRRN1 ALDH1A1 CREB3L2 SEC23B SDK1 KATNIP ZNF23 USP54 COL11A2 GRM2 HDGFL1 KCNC2 FRRS1 SCN5A LAMC1 DSG4 ACYP2 NDST3 WDR11 ERC1 NCAPG2 MSX2 OXGR1 GUSBP4
DCC COL11A1 TARBP1 SKIC3 TNPO3 ACBD3 PLPP7 UNQ9370 CDH4 SARAF SLC66A2 OR2L13 SLC25A46 CACNB2 TOP2A NRG1 RALGPS2 AGBL4 API5 KRT86 OR5K1 CD109 ZIM2 HP1BP3 KANK1
SLC71A1 TBC1D1 SEMA5A SLCO4A1 PHB1 CAPN9 LSAMP DAZL HIPK3 RYR3 CPA4 TNS1 PXDNL GABRG2 FBLN1 IRAK1BP1 GHRHR MTR PITPNB OTOR RHOH MAGEC1 GPT2 CDC27 DHX35
LCN2 LCE3C MAP3K9 RBMS1 MYLK ZNF333 DCN IRX1 EMX1 YTHDF3 ABCC5 NOXO1 ABL1 RIPOR2 CHD5 PCBP3 CWC27 TPD52 CTBP2 ARHGEF1 CEP170 DNM3 RNF216 OLFM2 TMPRSS6
ETS1 WNT4 GRHL3 CAMK1D NR2F1 PKD2L2 OR5D13 RBM26 SOSTDC1 ARRDC4 ROR1 TNKS2 PDXK IL1R2 POSTN SH3PXD2A TMEM132B TST ZNF184 CX3CL1 FAM20A CNDP2 ANO6 SIPA1 DNAJC6
XYLT1 NDUFB4 EPC2 ZBTB18 TMEM163 TSHZ2 TDRD1 CCN4 C9orf72 NTRK2 FASTKD2 KIF9 RBMS3 DIAPH3 CALCOCO1 SRCIN1 OPRK1 ACIN1 ST6GALNAC6 DMRTB1 SEMA6A APBA2 L3MBTL4 FASLG SRPRB
TNNT3 MGAT5 GPN3 MMRN1 DCAF13 ACBD4 CAB39 NDST4 ISOC2 MPDZ MAPK8IP2 GRM7 MAGEB6 LRPAP1 NEUROD6 FMO1 IFNA14 GRIA1 BCL2L14 ARMC9 SHC4 SMUG1 OTOF ANO7 IL6
CCT8 SNX9 GPR158 GOLIM4 CACNB4 PPARGC1A IVNS1ABP MIR7-3HG TRPC4AP S100A2 CCNB2 AFF3 OR6C74 TECRL MRPL50 ETNPPL PCGF3 EML1 GALNT1 HNF4G ZNF44 DNAJC3 AKAP6 PDIA4 SFXN1
ZRANB3 FHIP1B MND1 TRIP12 HMGB1P1 ST3GAL1 EGFR ZNF595 ZNRD2 TRIM63 POU2F1 GSDME CDH10 RPS29 ICOS TNRC6C MPPED1 MTRR MBD5 NSFL1C FBXW8 SGO2 PDHA2 TCF15 TBX4
ADAM29 AATF MCU NTN1 NEGR1 REEP1 MMP13 B3GALT5 PSMF1 CTNND2 SPIRE2 PAFAH1B1 NT5M SOX6 COL4A1 SPAG17 GLT6D1 BIRC6 NAALADL2 ABCC11 TMEM105 SGCG NDUFS5 IQGAP3 IRX4
TPSD1 SMO H1-8 RALGAPB CIB2 FGF10 PRR16 PPM1J RC3H2 RCOR1 POTEA CCDC91 SPATA31G1 LCE3D FAM78B MAML3 PXN PRDM12 LRRCC1 GOLGA5 SH2B3 FGFR2 PARP1 LNPK RASA1
CCDC34 SEC23A NFASC EIF4H ZDHHC22 FOXN3 ZNF34 RALB NEUROG3 TSPAN2 CD48 UHMK1 DLG1 SLITRK4 LHX4 C6orf89 FANCL FGF5 DUS2 KIT ACKR3 CD44 HS6ST3 EIF2AK4 NTNG1
ADRB2 PRDM9 JPH1 GATB GFM2 CACNA1D NDUFB1 ERBB3 BNIP3 TMEM106B MYO5A SLC34A2 RAB4A BOLA3 IHO1 IRS1 UTP15 GHITM AHNAK SETD4 ORC3 RYBP CDK8 VPS26C MIR9-1HG
GCOM1 CACNA2D1 GPR12 XRCC2 ZC3H11D LTBP1 NR5A2 POU2F3 ALG6 FRY CRYBA4 NOVA1 TOX2 RAB6A PCDHA3 LRRC32 DNAJA1 DOHH NPVF DTNB GADL1 SH3BP5 ASTN2 AMOT ACTR1B
ECEL1 PTEN PCDH10 ACO2 NUDCD3 GRID1 FOXJ3 KCNJ6 CHORDC1 PARD6G CSNK1G3 FSTL5 SELENOO KCNQ2 CAPRIN2 CPQ VGLL3 RFC3 TMEM106A CADM1 ALPG UPF2 PAK5 VMO1 NPTX1
POU3F4 HIPK2 ABLIM3 PDE4B DCAF5 DOK5 RNASEH1 FRK NPPB ANKS6 VAPB PEX26 DNAH17 ANO3 SLIT3 RAD51B PRMT8 IGDCC3 LRRC28 VAMP3 RGS2 ENAH DEPDC1B RASGRF2 ACOT7
RAB38 OPRD1 HTR2C AXIN1 SEMA3G LRCH1 ATXN10 SLC19A1 MED27 MCTP1 ASPH WDR26 ZCWPW2 LRRC55 EFHC2 BMP2 TMED9 ABCB8 RIMKLB LDB2 GSK3A TAFA3 MFHAS1 SNX7 ZBTB21
CIBAR2 PLSCR3 SYNE2 CABP1 TRIM61 PSD3 THRAP3 TP53TG3 ADCY2 APP ZNF14 MYOM3 SP140 NSUN3 ADAMTS19 TRPM3 IP6K1 STARD10 RWDD3 FAM135B GRK3 MMP24 AP2B1 DPEP1 ST6GALNAC3
RASSF3 RPIA DNAH7 TTYH2 DNAI7 DEFB114 PAQR5 PACRG BCL2L1 PCDHAC2 ERI1 TRAM1L1 HMGN3 LHX5 PMFBP1 RARS2 SSTR4 CMTM6 MCM3 ZC3H18 B4GALT4 MTAP EFEMP1 SRI CLINT1
CTH SNHG32 DPF3 MEOX2 FYTTD1 ZEB1 SERPINB7 DENND4A XBP1 DLK2 EPB41L1 TMEM132E HNMT PALM2AKAP2 MOGAT2 PAX2 SUGCT PKHD1L1 PLXNA4 CDK14 SORCS1 CACNG7 RIOK2 TAC1 C1QTNF8
SRPK2 TFAP2E ZFAT RPS6KC1 DRC8 TTLL9 ARPP21 FAM20C EIPR1 PRR11 CSDC2 ADGRD1 NR3C2 KNDC1 LDLRAD3 CAP2 XCL2 ZIC1 SYT10 ACVR2A BTG1 PLP1 SRGAP3 SNAP47 DNAI4
GRM3 CCR4 LRFN5 VMP1 ME1 EXD2 MAFB SHQ1 MGAT1 NUDT3 SAMD12 ENY2 ETV3 DHCR7 ZSCAN20 SPAG9 CEMIP2 LGMN RASD2 SYT14 FAM43A PZP SREK1IP1 PHLDA2 VPS13C
TRAF6 STARD5 OTUD6B SLC24A3 RBFOX1 VDR CARD19 EDAR TLK1 CPZ VAV3 DENND1A RTTN PCIF1 SLF1 DCLK2 ZNFX1 YTHDC2 PRKX CLXN FER PSTPIP2 PCDH9 ACVR1C CCDC88A
KCNIP1 ZC3H15 SH3BGRL POLR3E COPS8 SH2B2 GADD45G ATG4B IDE BRD10 EFHD2 GADD45A PKIG SLC10A2 SDK2 FSTL4 ADAM28 CYRIA POC1B RIPK2 POU3F3 ITPR2 METTL16 RBM24 ZWINT
ST6GAL2 COL19A1 GOLM2 CUL2 TSPAN3 UGT8 SERPINB1 FXYD6 IPO7 RIGI KCNF1 GTF2H1 SRSF12 CYP26B1 FGF20 STK17B NUDT12 KY CNTN3 HSD17B2 LCA5L COL5A1 ZDHHC11 PRRG1 FBXO5
NHSL3 FRMD1 PRSS1 TAFA1 KCNK9 RALY FOXD1 RREB1 UBE2W ZNF692 JUN DGKD ZNF652 STXBP1 PAOX ACAA2 CHAT LIPC DSC1 ARHGAP19 YIPF5 BARHL2 B4GALT5 EHD4 RNF6
PRDM7 MEGF10 PCYT2 RXRA CPNE8 MRM1 SPRY3 SMYD3 INTS15 SLC26A11 CEP89 LRIG1 SLTM GPR39 AGA COL4A3 CDK5RAP2 GPRIN3 PLXNA1 SF3B4 HLA-G INTS9 CORO6 MRM3 SUN1
PARD3B TBX20 SP4 FABP6 SYNCRIP ITGB1 METTL2A CLMP CSMD2 PRRX2 CDH8 ZNF592 CDKN2B HMCN1 PALD1 FAF2 CNKSR2 BIRC5 DIPK2A KIF1C KLB RAB5B SAMD11 TPCN1 CD53
DUSP18 ASNS CDIN1 EIF5B STXBP5 CAPN5 GOLGA4 UVSSA NCOA2 RRAS2 PEBP4 IMPA2 CHGB RTL6 CKM CSMD1 DSCAML1 TP53AIP1 GREM2 UQCRFS1 OPCML B3GALNT2 OR1C1 GNA13 GHR
MTCL1 ASAH1 FBXO2 CTNNA1 ZKSCAN2 GABBR2 NSG2 MAGEE1 GLRX3 OR1E1 NRG3 EPS15 SRP68 GSDMC NRAP NCOR2 COL4A5 STK4 GPATCH2 NPC2 PEPD SERPINB9 ATP11B SMYD2 GNG11
POLDIP3 RASGRF1 RBPJ LZTS3 DMC1 DEFB109A AUH NSUN4 S1PR2 RPL13 GNLY FUT8 COX10 RGS9 PPIL4 TRIM15 PLPPR1 NR2E1 LMX1B FOXB1 SLC43A1 CD226 PRKD3 STXBP6 TP53I11
WBP1 SIRT5 USP37 LPP PLCG2 AHCYL1 CYP24A1 TIE1 ZHX3 RCAN1 WASF2 BOLL BLM MYO10 CTIF MCC PODXL DMTF1 TMSB15A LDHC CCND1 ABCG1 IPO8 KLF5 TTC14
HEY2 TGFA GRK4 ATP1B1 FOXP2 CDCA7L TRIOBP TAS2R7 TACSTD2 SMIM12 COXFA4L2 SPATA8 LRATD2 ST7 SRFBP1 RCL1 COL27A1 DSCAM SYNPR KCNAB1 GNAL MROH8 C7orf33 MTCH2 STIM2
PKIA BPIFA1 C1GALT1 EPN3 SSBP4 TMEM45A PKD1L1 TYRP1 SFMBT1 DNAH9 USP38 LARP1 NETO1 HCLS1 SLC24A5 RAE1 NCMAP CALN1 C6orf118 LPO UNC5C MINAR1 NECTIN4 CCNL1 ATP12A
PDE4DIP SRD5A2 FAM86C1P TEX29 KCNH5 DIPK2B TNFRSF8 DNAJC13 PPARGC1B ROBO1 BCAT1 BAMBI SNX29 VRK2 NOL4L CFL1 DCX FLJ45721 NPM1 PLPP1 ZFHX3 CRISPLD2 TUBGCP4 TEK SLC15A2
C1QTNF4 ZEB2 TMEM178A FBXW11 ZNF546 MAP9 SORBS1 DPYS RSBN1L TTC4 NAGA TMPRSS9 HIVEP2 PITX1 LRRC71 LRP12 IRS2 TNN ERBB4 NXF1 AAK1 EPHA3 EPHB2 EGLN1 NFIB
ALX4 CCSER2 PGAP1 DRD1 MATN1 ESX1 TBC1D19 PTGIS ARHGAP24 CDYL SLC1A7 DGKB SOX11 SERPINB8 DIP CORO7 LRBA PRPF38A MTMR7 FKBP5 MGAT5B ASB1 CERK EIF3B SLCO3A1
SPCS3 CELF2 ARHGAP32 GNB1L RIC1 SLC2A1 PDCL3 POLA1 TTLL7 CDH2 LGSN FLJ44796 COL20A1 TG CCDC174 SERPINB5 ROBO2 CHSY3 ANTXR1 RAD52 ADAMTSL1 BANP PPP1R13B SLC24A4 NMBR
PRDM10-DT ABCA12 CHM MFSD1 GALNTL6 DCHS2 RBFOX2 TAFA5 COL4A6 FZD9 KLF12 PPARA EGFL7 COL12A1 PSMB3 SYF2 MYOM1 IFT38 ANKMY2 DKK2 CEP250 ANKRD20A3P TEX14 ZNF280D FICD
FCMR MBD2 TTC1 TIPRL MIER3 CBLN2 TCAIM NRP2 RGS18 GLIPR1L1 FES DPYSL5 ZNF514 MAGEA10 WRNIP1 QRICH2 SLC2A9 NCR2 CHEK2 TGM6 PACS2 GNPDA2 BCAS1 ATP2B4 RALGPS1
MRPS35 OSBPL7 TRIO TLE4 GAP43 TSGA10 RAF1 NR4A2 ABCB7 KLF9 TFPI2 C1orf94 ZNF621 MAN2A1 GOSR2 TRAT1 HOXA10 IL1R1 CD27 ASB5 AP3B1 WDFY3 SLITRK1 LARP7 MYCN
HEATR1 GALNT18 SLC29A3 ZNF609 RXFP1 RSPO2 VSTM4 CMYA5 SSU72 POTEB SLC25A13 PTCH2 LRRN2 KCNMB2 MAL2 HPN ARAP2 WRAP73 ATRNL1 SNX14 MTUS2 TRERF1 SPATA18 YWHAQ GPR141
CASP10 CEP164 SLC19A2 PCDH18 GRIN2A MAGI2 H6PD DUSP5 KCNQ5 PTPRT EOMES AGTR1 ADPRHL1 TPRA1 PKHD1 EGR3 FOXD2 CNTNAP5 NSMCE2 DPP10 AKR1D1 ADRA1D RASA3 PTPN13 MARF1
STARD3 PARVG ARL4C CHCHD7 FAM110B BTF3 ARID5B ARB2A SLC25A14 ZNF423 TRAF4 RASSF4 VEZF1 SNX16 CRY1 IKZF1 ZNF710 TBC1D22A NCSTN DCDC2 GRK6 JAG1 FHL2 SOX17 ACSL6
ATP2B2 TAF1D KSR2 ACO1 ZNF385B CEP126 OSBPL10 AFMID DMBX1 SDC3 HDLBP BBS9 RGS22 CFAP47 ISX PRSS12 ATP5F1C HYLS1 PRPS2 LMBR1 FBXO31 ID2 GGTLC1 DSEL CSTPP1
PHOX2A MIS18BP1 CLPB PDE11A ANXA8 PLOD2 CNST CRYL1 TASP1 MXRA5 EFHB NECTIN1 FNDC3A SH3BP1 ELOVL2 UBXN10 UCK2 FAT2 SYNDIG1 INSC CSNK1D SLC17A4 GNG12 CDC20 STRBP
MAD1L1 ANGPT1 RAB3C RAB21 FAM171A1 NECAB2 CRYBB3 MYOZ2 COX16 ZHX2 DLGAP1 ZNF33B CADPS2 MCTP2 SCEL TMEM126B SCN7A CSRNP2 CAPN1 MDN1 LMX1A NUP62CL CNTN5 KCTD16 H1-10-AS1
KCNT2 PSMG3 GPSM1 DOT1L MYL1 ADAM17 LSM3 STMN2 SCYL1 ACTN1 TRDN MAGEA1 STRADB HLCS MDGA1 KYNU MYLIP NUP93 TAF4 SHANK2 GC PPP4R1L BTG3 PSMC2 PPP1R14A
LRRC15 CDKAL1 SPATA46 ZNF662 MYO5C TTC27 SCML2 SEZ6 TMEM200B FBXL17 LDLRAD4 PIGX COL15A1 CTDSPL FMN2 SLC12A4 MAP3K3 CRCP CHN2 TATDN2 CRTC1 TTLL11 CPSF6 STEEP1 SIK1
FOXP1 CLYBL ENTPD3 BNC2 IGFL1 JAK1 GFI1 RRS1 MTIF3 AXL QTMAN KHDRBS3 PRKDC PRDM15 GGCT LMO1 GNG2 PRIM2 ZMAT4 ANO10 GMEB2 ZNF217 MORN5 PSMA8 LACC1
ZDHHC15 PDE8B NEO1 PVALB SLITRK6 PACS1 PDZD7 HTR7 PRKCE ZNF703 KCNQ4 SMARCAD1 NCOR1 PLA2G4A HPSE2 YPEL1 ZSCAN25 ECE2 SP8 RGS6 PPIC WDR88 TRIB1 FOXD4L4 LINC02145
ZNF438 WNT7B SS18L1 MTERF4 HNRNPLL LGALS12 BICDL1 CYTH4 ADGRF1 NPAP1 LINC01559 WDR72 SOX21 TOB1 USH1C SOHLH1 GET1 PYROXD2 PLAAT3 YPEL2 NLK KCNQ1 HEY1 EIF5A2 AJAP1
SIPA1L2 SLC7A11 CMKLR2 EVI5 FBXO16 RPH3AL MAPKBP1 CCDC50 POLN SREBF2 PEX2 TACR3 LINC00469 PROKR1 GPAM CA13 CHST11 ARSJ UHRF2 OR56A3 NOL10 JMJD1C NIPAL2 TRIM36 RIMBP2
SYT13 HOMER2 BRINP3 FRMPD1 CALCRL SPIC PLD5 MYO15A C2CD2 MORC4 MICAL2 P2RX2 RAB20 ABLIM2 TOP3B LOC402715 PRR15 SLA TSACC DLG2 AFG1L ZNF354C ATXN7L2 SEPTIN9 HTR2A
SNX5 MRPS22 LCLAT1 MORC1 ACKR1 NPHP3 DEFB115 PMAIP1 MYBBP1A KRTAP19-1 CADM3 DENND4C NUBPL KEL ZNF770 C1QTNF3 TSKU MGLL CRIPAK LAMP2 RASSF9 TRIM23 CAMK2B DENND5A EPHB3
INTU RBM12B DCTD KLHL8 SIM2 PRKN TMTC4 RP1 IMMT B4GALNT1 PRDX4 PHEX CD8A FCGR1BP SHPK SEMA3D STX2 OGDH ENOX1 ANXA10 SLC6A13 B3GAT1 CAVIN3 PPP1R26 BLTP3A
CDH23 RBM19 GLUD2 ANXA1 FGD5 UTF1 SYT4 GALNT13 SSH1 WLS ARHGAP35 AIFM1 U2AF1 CNRIP1 RNF2 SUCLG2 DUSP1 CNTNAP2 SLC16A10 MSI2 OR1J2 CYP2S1 PTPRD PDE4D TMCC1
FLJ43879 OR5C1 SLC30A1 LRATD1 BAHD1 MED13 ZMYND11 GJB7 STK32B RSPH14 PDGFD NEXN CX3CR1 RFX4 SCAI ATP9A SEMA4D USP49 SLC2A13 PKN2 GALNT14 ST3GAL6 SMARCA1 TBC1D15 MANBAL
HLA-E FLJ45248 GGA3 LRPPRC SLC13A1 NTM NEDD4L MAPT ELAC1 PPP1R21 PRUNE2 DDX31 LRRIQ1 ERCC5 FAM174A MAGEF1 DRC7 VWC2 MYT1L FLJ16734 COMMD10 ALK NOS1AP KCNA6 TM6SF1
ASAP1 ZMYND8 IL18RAP BMPR1B GCDH N4BP2L1 DLST FAM50B TICRR AEBP2 CENPM KRT24 E4F1 HS3ST3B1 H2BC13 CHFR THADA BUD13 ANKH TRIB2 CEMIP XKR5 CDK2 SLC30A10 POP5
ZNF804B FABP5 COBLL1 LSM6 C9orf85 PWWP3B CYLD ATP8A2 STON2 MYO1E GAB2 AFAP1 ADAMTS9 MTHFS PHF21B ART3 RYR2 GPR161 FAM162A RIC3 ZFP64 ACF PNPLA8 CCNY RRM1
IPO11 ZIC4 GRK5 SFTPB SPRED1 KCNJ14 PCSK6 ANAPC1 RPLP1 EYS XKR4 ATF7 MYRFL MYOM2 CIITA CCDC86 ARFGAP3 MAN1A1 SNX4 CASD1 EGLN2 DTNA MAP2 ZC3H3 CD6
APOB PLCH1 TUB BRINP2 PODN TFAP2D CENPO DCANP1 C10orf120 EN2 DES SYNPO2 ENPP7 CBLN4 UBE2E3 BID TCF25 ZNF718 GFRA2 GDPD5 BASP1 UGT3A1 CLIC5 CDH18 SLC3A2
RPS6KA3 LIPE ATG4C RSPO3 MRPL38 GRIK3 FBXO33 DNMT3A COL1A2 SLC15A4 SIL1 RTN4RL2 PMPCA ALG10 LRP5 SCN2A KIF13B TAS2R1 POU3F1 PSMD7 YTHDF1 CLDN12 OLA1 NUF2 RBPMS
APCDD1L TPK1 EIF3H GAD1 KCND2 FLJ45831 SPECC1L SOX14 RAB37 CYB561D2 SLC35B3 DUSP22 SNTB1 ZNF532 PDLIM5 BTBD9 MS4A10 CYTH3 KCNK2 NEK2 OGT ARHGEF12 LAMB4 GNAI1 ISLR2
CHRDL2 LARS1 PTHLH ST8SIA4 LRRC36 GYPC SCOC SRP54 CUX2 ETV7 PSTPIP1 EXOC7 C10orf90 SOX9 PBX1 ALCAM GGTLC2 TBC1D16 SYN2 OSBPL6 OR14I1 TRIM24 TMEM117 OGDHL NTPCR
KALRN CNIH3 GLIS1 ABTB3 ZDHHC8 PADI6 BOD1L1 NCAM1 SPRY4 PARP11 FZD1 COPRS ZNF683 PSAT1 NMD3 APC FOXO1 ISOC1 MAPK10 RPRD2 MT2A PBLD SVIL LAMC2 VAPA
OR10A6 ARAP3 CALCR NFE2L3 SLC8A1 ZDHHC21 ZDHHC17 WWOX XAB2 SHH CCSAP DYNC1LI2 DORIP1 POC1A PNMA2 NPEPL1 FGF1 TFAP2B LRRTM4 EDRF1 CARM1 KCTD7 BEST3 CYLC2 ATP7A
RSF1 CLASP2 SCN10A CFAP46 CDNF BTC APBA1 ANKS1B CNTN4 MERTK ZNF680 CYCS SLC4A10 MLLT10 STX16 ZNRF2 PUS7 ADCY3 LRRC40 PTPDC1 TSHZ1 CTCF NDFIP2 EGFL6 PROM2
MSX1 SLC6A2 ZNF777 SBF2 PDE2A ZCCHC7 PRKCZ ICE2 LMLN EGR4 MARCKS CAMK2N1 OR5AC2 MARCHF10 HAT1 SLC39A14 TAB1 PAM SEMA3A ANAPC10 NEXMIF VSNL1 DCST2 FNIP1 ZCWPW1
ALDH1B1 CYP2J2 CDH7 AKT3 CHRM2 DHFR SORBS2 ADAMTSL3 EDA SETBP1 GIPC2 PDCD6IP KIAA0319L GTF2F2 FAAP100 AFF2 RAB28 BCAS3 STK39 RGS17 BAIAP2L1 LRRC31 UBB SULF2 GTSE1
SLC12A8 CHRM3 CLEC16A ATP6V1G1 DYNAP CCR3 GRB2 CLDN8 NCAM2 FLRT2 MIPEP KU-MEL-3 MAP4K3 ENC1 INTS2 KCNJ3 ASAP2 HDGFL3 CCDC171 MRPL22 KCNH8 NHLRC1 MRE11 KDM3A SLC38A1
CHI3L1 SPANXC ADCK1 XRN2 E2F3 LPGAT1 MAGED1 COPB1 NLGN1 GRHL2 APLP2 KCNRG CFAP52 VEPH1 UTP14A FSIP1 IFI44 TFE3 RNF144A PARP12 POU3F2 LARP4B HDAC9 GLCE EXTL2
ORC4 LRRK1 C1D DAP RBM18 SH3BGRL2 C3orf38 WFIKKN2 CAV2 GSE1 TDRD7 TNFRSF19 ZNF507 CPM LOC151760 PPP1R3D PTPN3 LINGO2 LRIG3 OR5D16 FAXC PTGFRN P4HB ABCC1 TNS3
PTPRM SLC39A10 TTN TNS2 FOXG1 GCN1 SLC4A1 ZPBP PPP2R5A LANCL2 GPR139 AUTS2 SOCS2 KPNA6 HMGN1 ATXN7 LAMA2 VSTM2A S100A10 RINT1 KCNIP4 POLR3B OLFM3 SNRPA1 TMEM98
DPYD LRRC7 PDCD1LG2 LIMK2 UROC1 KRABD4 FMNL2 AKAP1 MBP DLG5 FBXL3 AGAP1 HTR1A GPC6 DMD G3BP2 RNF122 AQP2 ZNF536 CEP112 MTMR1 ARC PAQR8 KNL1 NAV3
KLHL31 SPACA7 TOLLIP CAND1 ESYT2 GDF6 BPTF TSNARE1 SEMA3C PTPRZ1 DLGAP4 SERP1 USP25 EIF4G3 ATF7IP CHL1 PDK1 TRIM58 ADGRG2 MON2 KLHL1 BEND6 TRAPPC9 CDH15 IGFBP3
NEURL1 DDX19A SHANK2-AS3 FBL PMEPA1 BANK1 CD180 KCNG2 SPRY1 MYO1D CST9L ANKFY1 ESRRG MARK1 ABI2 ALMS1 DCAF12L1 RAP2C PIK3C3 MN1 SLC16A7 EFNA4 TTC23 NDUFB9 NPAS3
E2F6 TSEN2 FNDC3B FBXO4 ARHGAP17 RALGAPA2 CAP1 ATAD5 SGCZ C19orf25 ATP6V1H OTUB1 GRM4 FBXL7 PADI3 NDFIP1 EMP1 KRAS CELF5 SLC25A40 MBNL2 DOCK1 HNRNPR RANGAP1 NRG2
SLC39A11 PAPPA CITED2 HPCAL1 CHD9 CDH9 FTCD ARPC1A THBS1 VANGL1 PAK3 CD2AP MFAP3 TACC2 MATCAP2 AADAT NOG ADRA2A LHCGR EVC2 IL6R SIRPB1 IQGAP2 ZNF142 ST3GAL5
HS3ST1 SEMA6D SRGAP1 MYT1 TRIM11 FGD4 NAA15 WBP4 ARFIP1 DOCK4 SCAF11 NBEA HEMK2 EDN2 RIPK1 PHIP FERMT2 VCX3A LAP3 CFAP299 SCN9A ACTRT1 RPL34 SYTL3 CLSTN2
PRKCA AIMP1 PPP1R9A TLR4 SLC6A14 ATP8B2 MNDA ZNF43 CFAP91 MAT2B LCA5 INTS6 RPL3 PPP1R35 NABP1 STX12 IL27RA SLCO2B1 STAB2 PREX1 APLNR CYP26C1 IRF2BP2 SI ARHGAP4
RCN1 FUBP1 DCSTAMP KRTAP3-2 GRM8 RUNX1T1 PPP4R2 TFCP2L1 IRF8 SEPTIN10 LARGE1 RPRM ZBTB7C SLC38A4 ALB CMTM2 DECR1 CXADR EPAS1 FLT4 EXOC4 NAPG PIP5K1C ANAPC4 NCS1
RC3H1 FOXB2 NREP OR11H4 GNAS TSPAN9 DPPA5 DNAJB6 EPS8L2 BMP2K RPS24 CDC42EP4 PPP1R14C EDN3 ARFGEF1 DTWD2 GCSAML SLC5A6 ANO1 SLC35D4 HMGN2 NPS EFCAB3 USP10 OBSCN
CD83 PIGL RTL3 CNTN6 NF1 SMC5 ATP1A3 RBM38 NPHP4 GPC1 CHCHD3 SNTA1 DENND3 THRB SNCAIP FOXJ2 ZNF638 NRXN1 CA9 INSIG1 STX18 RDH16 LOC149950 TIPE3 IL12B
IKBIP ALPK3 CAMK1G RAMP3 HS2ST1 KCNAB2 CD47 SFRP1 PFKFB3 PHLDB1 SLC25A12 LGR6 LMO3 SEMA4A ZFPM2 BLK ITPK1 NIBAN1 MRPS6 HHIP NRP1 SMOC1 F13A1 APOOL ARHGAP26
PTPRU TMEM168 WWP2 TOX YPEL5 SNRPN TNFSF18 TMEFF2 METTL15 HRH2 KCNN3 MAPK9 NOD2 TMEM183A TLE3 CAPN15 SMPD3 PLEKHG4 TGFBR2 MGAT4C SYT1 IRAG2 NNT RFX1 GRIK2
ATP8B4 CTSL3P WNT7A MEIS2 SLC32A1 CC2D1B LOC401357 MRPL39 BMPER SLC1A3 PTPRS CORO2B MMEL1 WBP11 PLEKHB1 FZD7 ELOVL6 PIEZO2 AADAC PRDM2 HLF TXNRD1 FAM241A GNAQ MAML2
PMS1 ADRA1A ASB3 PPM1G ACSL5 KCNK10 LHX2 CACNA1B CLASP1 TNFSF11 TMEM260 MED25 ZBTB32 PEMT NDUFS4 ADCYAP1 SH3PXD2B CHKA TYW1 ZNF483 ATP8A1 NTF3 TBC1D8 ACOXL LINC01465
CDC26 FAM221A CABIN1 C1QL2 SP3 PAPPA2 SFSWAP SLC30A4 ZNF107 TNFRSF17 PARP8 MED4 BAGE PKP1 DOCK2 GALNT2 MRRF CCNH TEAD1 WAC ZUP1 IMMP2L ABCA13 PXDC1 CDC5L
TARS1 C4orf33 SCAMP2 NOXA1 MRTFA TBXAS1 OR11H12 MAPK12 OR4C12 RAC1 MYCL FYCO1 ASXL2 ETNK1 ADAMTS8 VPS39 SLC13A2 RHOU TBL1XR1 SCNN1G PTGR1 CDC50B ELAVL2 FBXO8 IRX2
SFXN5 CXCL8 MAP3K11 ANKRD44 PPP1R14D KRTAP19-5 GOLGA1 CARD11 KMT5B SLC20A2 STK31 TMEM267 STARD13 PKD1L2 SV2C BLOC1S5 FRMD4A PRDM5 PPM1E RABGAP1 TADA3 GALNT6 MACROD2 DAD1 FBLN2
